Organism: Mus musculus
Source: Mouse Genome Informatics, Mammalian Phenotype annotations of single-gene genotypes (part 4 of 5)

Genes whose perturbation gives this phenotype, continued:
- Adcy9: Adcy9<tm1b(EUCOMM)Wtsi>/Adcy9<tm1b(EUCOMM)Wtsi>
- Zfp423: Zfp423<Gt(pT1Betageo)1Ruiz>/Zfp423<Gt(pT1Betageo)1Ruiz> PMID:12904583; Zfp423<tm1.1Ngc>/Zfp423<tm1.1Ngc> PMID:16943432
- Klf5: Klf5<tm2.1Rng>/Klf5<tm2.1Rng> PMID:20038803; Klf5<tm1.1Jtd>/Klf5<tm1.1Jtd> PMID:23755247
- Stx16: Stx16<tm1Hju>/Stx16<tm1Hju> PMID:17317779
- Lrsam1: Lrsam1<Gt(RRK239)Byg>/Lrsam1<Gt(RRK239)Byg> PMID:23519028
- Tcf21: Tcf21<tm3.1(cre/Esr1*)Eno>/Tcf21<+> PMID:21432986
- Ankrd1: Ankrd1<tm1Krc>/Ankrd1<tm1Krc> PMID:24736439; Ankrd1<tm1.1Jmda>/Ankrd1<tm1.1Jmda> PMID:25452119
- Zbtb7b: Zbtb7b<tm3Itan>/Zbtb7b<tm3Itan> PMID:18776907; Zbtb7b<tm2Itan>/Zbtb7b<+> PMID:18776907
- Col7a1: Col7a1<tm1.1Lbt>/Col7a1<tm1.1Lbt> PMID:18382769
- Apex1: Apex1<tm2Cur>/Apex1<tm2Cur> PMID:12773568
- Rgs7bp: Rgs7bp<tm1Itl>/Rgs7bp<tm1Itl> PMID:18842904
- Tlr4: Tlr4<tm1.1Karp>/Tlr4<tm1.1Karp>
- Cxcr3 (C-X-C motif chemokine receptor 3): Cxcr3<tm1Arsa>/Y PMID:23338236
- Dnmt3l: Dnmt3l<tm2Bes>/Dnmt3l<tm2Bes> PMID:17687327
- Gli1: Gli1<tm1Alj>/Gli1<tm1Alj> PMID:10725236
- Gsc2 (goosecoid homebox 2): Gsc2<tm1Ais>/Gsc2<tm1Ais> PMID:9811927; Gsc2<tm1Bhr>/Gsc2<tm1Bhr> PMID:9811926
- Ankrd23: Ankrd23<tm1Krc>/Ankrd23<tm1Krc> PMID:24736439
- Selenov: Selenov<em1Osb>/Selenov<em1Osb> PMID:27357688
- Plekhb1: Plekhb1<tm1Dva>/Plekhb1<tm1Dva> PMID:15456885
- Boc: Boc<tm1Rsk>/Boc<tm1Rsk> PMID:21183473; Boc<tm2Rsk>/Boc<tm2Rsk> PMID:21183473
- Ciita (class II transactivator): Ciita<tm1Ccum>/Ciita<tm1Ccum> PMID:11532347
- Msx2: Msx2<tm1Yvla>/Msx2<tm1Yvla> PMID:18442049
- Syngr4: Syngr4<tm1Osb>/Syngr4<tm1Osb> PMID:27357688
- Apbb2: Apbb2<tm1Her>/Apbb2<tm1Her> PMID:16407979
- Lhx1 (LIM homeobox protein 1): Lhx1<tm1Bhr>/Lhx1<+> PMID:15857913
- Hcn1: Hcn1<tm1Kndl>/Hcn1<tm1Kndl> PMID:14651847
- Akt1: Akt1<Gt1Pnt>/Akt1<Gt1Pnt> PMID:17442925; Akt1<tm2.2Mbb>/Akt1<tm2.2Mbb>
- Irf2: Irf2<tm1Mak>/Irf2<+> PMID:8402903
- Trpc4: Trpc4<tm1Dgen>/Trpc4<tm1Dgen>
- H19: H19<tm1Jvs>/H19<+> PMID:16416086
- Nr1h2: Nr1h2<tm1Gstr>/Nr1h2<tm1Gstr> PMID:11238557
- Scgb1a1: Scgb1a1<tm1(cre)Fjd>/? PMID:18543320; Scgb1a1<tm1.1(cre)Fjd>/? PMID:18543320; Scgb1a1<tm1(cre/ERT)Blh>/Scgb1a1<+> PMID:19497281
- Mmp2 (matrix metallopeptidase 2): Mmp2<tm1Ito>/Mmp2<tm1Ito> PMID:15064723
- Vav3: Vav3<tm1Swat>/Vav3<tm1Swat> PMID:14623913
- Clcn7: Clcn7<tm5.1Tjj>/Clcn7<+> PMID:24820037
- Cog6: Cog6<tm1a(EUCOMM)Wtsi>/Cog6<tm1a(EUCOMM)Wtsi>
- Htr5a: Htr5a<tm1Dgen>/Htr5a<tm1Dgen>
- Isl1: Isl1<tm3Sev>/Isl1<+> PMID:17258700
- Rab3b: Rab3b<tm1Sud>/Rab3b<tm1Sud> PMID:15269275
- Wnt2b: Wnt2b<tm1.1Tpy>/Wnt2b<tm1.1Tpy> PMID:19686689
- Gjb2: Gjb2<tm3(Gjb1)Kwi>/Gjb2<+> PMID:21807945
- Col5a2: Col5a2<tm1.1Dgr>/Col5a2<+> PMID:25987251
- Fgf8: Fgf8<tm1.3Mrt>/Fgf8<tm1.3Mrt> PMID:9462741; Fgf8<tm1.2Mrt>/Fgf8<tm1.3Mrt> PMID:9462741; Fgf8<tm1Mrc>/Fgf8<tm2Mrc> PMID:11101845; 2 more
- Bcl6: Bcl6<tm1.1Dent>/Bcl6<tm1.1Dent> PMID:23980208
- Cdcp1: Cdcp1<tm1.1Moas>/Cdcp1<tm1.1Moas>; Cdcp1<tm1.2Moas>/Cdcp1<tm1.2Moas>; Cdcp1<tm1.2Moas>/Cdcp1<tm1.2Moas> PMID:23243018
- Zfp637: Zfp637<em1(IMPC)Wtsi>/Zfp637<em1(IMPC)Wtsi> PMID:32492392
- Dsc3 (desmocollin 3): Dsc3<tm1Pko>/Dsc3<+> PMID:16418220; Dsc3<tm2Pko>/Dsc3<tm2Pko> PMID:18682494
- St6galnac3: St6galnac3<em1Staka>/St6galnac3<em1Staka> PMID:37386100
- Klf2: Klf2<tm1Khog>/Klf2<tm1Khog> PMID:19592277
- Diaph2: Diaph2<Gt(W005C03)Wrst>/Y; Diaph2<tm1.2Sna>/Diaph2<tm1.2Sna> PMID:22246438; Diaph2<tm1.2Sna>/Y PMID:22246438
- Mirc37: Mirc37<tm1Boet>/Mirc37<tm1Boet> PMID:25530839
- Eomes: Eomes<tm1Rob>/Eomes<tm1Rob> PMID:18171685; Eomes<tm1Whk>/Eomes<tm1Whk> PMID:18077589; Eomes<tm1.1(cre/ERT2)Sjar>/Eomes<+> PMID:23897762
- Tab3: Tab3<Gt(RRK351)Byg>/Y
- Mid1: Arhgap6/Hccs/Mid1<tm1Hzo>/Arhgap6/Hccs/Mid1<tm1Hzo> PMID:12444108; Arhgap6/Hccs/Mid1<tm1Hzo>/Y PMID:12444108
- Cd160 (CD160 antigen): Cd160<em1Osb>/Cd160<em1Osb> PMID:32231122
- Hnrnpu: Hnrnpu<tm1.1Tman>/Hnrnpu<tm1.1Tman> PMID:26039991
- Ren2: Ren2<tm1Mgfs>/Ren2<tm1Mgfs> PMID:8952610
- Adcy4: Adcy4<tm1Dgen>/Adcy4<tm1Dgen>
- Drosha (drosha, ribonuclease type III): Drosha<tm2.1Vlcg>/Drosha<tm2.1Vlcg> PMID:23918385; Drosha<tm1.1Vlcg>/Drosha<tm1.1Vlcg> PMID:23918385
- Trib2: Trib2<tm1Ryn>/Trib2<tm1Ryn> PMID:18593568
- Rbm46: Rbm46<em2Rpc>/Rbm46<em2Rpc> PMID:36129965
- Ino80: Ino80<tm1.1Jland>/Ino80<tm1.1Jland>
- Snx12: Snx12<Gt(AY0032)Wtsi>/Y
- Pgame2: Pgame2<1Neu>/Pgame2<+> PMID:9096122
- Spock1: Spock1<tm1Htmn>/Spock1<tm1Htmn> PMID:16806869
- Tmem123: Tmem123<tm1Shr>/Tmem123<tm1Shr>
- Jak2: Jak2<tm1Kuw>/Jak2<tm1Kuw> PMID:15169911
- Chpf: Chpf<tm1Lex>/Chpf<tm1Lex>; Chpf<tm1.1Hwat>/Chpf<tm1.1Hwat> PMID:22952769
- Lepr: Lepr<tm1Rck>/Lepr<tm1Rck> PMID:11602618; Lepr<tm1.1Chua>/Lepr<tm1.1Chua> PMID:15207242
- Gpc2: Gpc2<tm1Alan>/Gpc2<tm1Alan> PMID:19732411
- Heyl (hairy/enhancer-of-split related with YRPW motif-like): Heyl<tm1Gess>/Heyl<tm1Gess> PMID:17303760
- Gm15551: Gm15551<em1(IMPC)Ccpcz>/Gm15551<em1(IMPC)Ccpcz> PMID:35645339
- Gcgr: Gcgr<tm1(GCGR)Kasu>/Gcgr<tm1(GCGR)Kasu> PMID:10621976
- Ptgs2: Ptgs2<tm1Hahe>/Ptgs2<tm1Hahe> PMID:16496341
- Tacc2: Tacc2<tm1Jni>/Tacc2<tm1Jni> PMID:15226440
- Gabrb3: Gabrb3<tm2.1Geh>/Gabrb3<tm2.1Geh> PMID:17927825
- Enox2: Enox2<Gt(RRJ357)Byg>/Y
- Asl: Asl<tm1.1Brle>/Asl<tm1.1Brle> PMID:22081021
- Wt1: Wt1<tm1Hst>/Wt1<tm1Hst> PMID:12640141; Wt1<tm1.1Jak>/Wt1<tm1.1Jak> PMID:12024052; Wt1<tm2.1Vih>/Wt1<+> PMID:16877546; 1 more
- Syt11: Syt11<tm1Sud>/Syt11<tm1Sud>
- Tacc3: Tacc3<tm1.1Tno>/Tacc3<tm1.2Tno> PMID:17359303; Tacc3<tm1.1Tno>/Tacc3<tm1.1Tno> PMID:17359303
- Rbm10: Rbm10<Gt(W081D04)Wrst>/Y
- Acsbg2: Acsbg2<Gt(OST346159)Lex>/Acsbg2<Gt(OST346159)Lex>
- Slc39a1: Slc39a1<tm1Gka>/Slc39a1<tm1Gka> PMID:16652366
- Map7d2: Map7d2<Gt(AF0577)Wtsi>/Y
- Lin7a: Lin7a<tm1Dsb>/Lin7a<tm1Dsb> PMID:11104771
- Ndnf: Ndnf<tm1.1(folA/cre)Hze>/Ndnf<+> PMID:26727548
- Vamp2: Vamp2<tm1(cre/ERT)Nat>/Vamp2<+> PMID:19116659; Vamp2<tm1.1Jret>/Vamp2<tm1.1Jret> PMID:23385584
- Adgrl4: Adgrl4<tm1Dgen>/Adgrl4<tm1Dgen>
- Kcnn2: Kcnn2<tm1Jpad>/Kcnn2<tm1Jpad> PMID:15190101
- Kalrn (kalirin, RhoGEF kinase): Kalrn<tm2Npl>/Kalrn<tm2Npl> PMID:23116210
- Exoc3l: Exoc3l<em1Mema>/Exoc3l<em1Mema> PMID:37661429; Exoc3l<em2Mema>/Exoc3l<em2Mema> PMID:37661429
- Tktl1: Tktl1<em1Osb>/Tktl1<em1Osb> PMID:27357688
- Prdm15: Prdm15<tm1a(EUCOMM)Wtsi>/Prdm15<+> PMID:31950080
- Pex5l: Pex5l<tm1(KOMP)Vlcg>/Pex5l<tm1(KOMP)Vlcg> PMID:21555075
- Tcrb: Tcrb<tm1Habu>/Tcrb<tm1Habu> PMID:12847251
- Dll4: Dll4<tm1Vlcg>/Dll4<tm1Vlcg> PMID:21598246; Dll4<tm2.1Vlcg>/Dll4<tm2.1Vlcg> PMID:23918385
- Mmp14 (matrix metallopeptidase 14 (membrane-inserted)): Mmp14<tm1Noda>/Mmp14<tm1Noda> PMID:15064723
- Smc1b: Smc1b<tm2.1Jess>/Smc1b<tm2.1Jess> PMID:20817531
- Mknk2: Mknk2<tm1Fuku>/Mknk2<tm1Fuku> PMID:15254222
- Hip1: Hip1<tm2Tsr>/Hip1<tm2Tsr> PMID:14998932
- Tph2: Tph2<tm2.1Pasq>/Tph2<tm2.1Pasq> PMID:26291320
- St6galnac4: St6galnac4<em1Staka>/St6galnac4<em1Staka> PMID:37386100
- Kdm1a: Kdm1a<tm1.2Tche>/Kdm1a<+> PMID:19098913
- Vtcn1: Vtcn1<tm1Mak>/Vtcn1<tm1Mak> PMID:16914726
- Pld2 (phospholipase D2): Pld2<tm1Yaka>/Pld2<tm1Yaka> PMID:23109426; Pld2<tm1(KOMP)Vlcg>/Pld2<tm1(KOMP)Vlcg> PMID:22974101
- Bmp10 (bone morphogenetic protein 10): Bmp10<tm1.1(Gdf2)Minh>/Bmp10<+> PMID:23812757
- Vgll3: Vgll3<em1(IMPC)H>/Vgll3<em1(IMPC)H> PMID:31138678
- Rheb: Rheb<tm1.1Otsu>/Rheb<tm1.1Otsu> PMID:23426372
- Pgame1: Pgame1<1Neu>/Pgame1<+> PMID:8829551; Pgame1<1Neu>/Pgame1<1Neu> PMID:8829551
- Pkm: Pkm<tm1.1Mgvh>/Pkm<tm1.1Mgvh> PMID:24120138
- Psca: Psca<tm1Witt>/Psca<tm1Witt> PMID:18044730
- Eng: Eng<Gt(Betageo)1Jrt>/Eng<Gt(Betageo)1Jrt> PMID:15090446; Eng<tm2.1Hma>/Eng<tm2.1Hma> PMID:17506087
- Rtel1 (regulator of telomere elongation helicase 1): Rtel1<tm1Hdin>/Rtel1<tm1Hdin> PMID:18064678; Rtel1<tm2.1Pml>/Rtel1<tm2.1Pml> PMID:22593209
- Naf1: Naf1<em1Arman>/Naf1<+> PMID:27510903
- Pim3: Pim3<tm1Brn>/Pim3<tm1Brn> PMID:15199164
- Fbxw7: Fbxw7<tm1Kei>/Fbxw7<tm1Kei> PMID:17984302
- Tead4: Tead4<tm1Bnno>/Tead4<tm1Bnno> PMID:17913785
- Eps8: Eps8<tm1Ppdf>/Eps8<tm1Ppdf> PMID:10499589
- Mir34a: Mir34a<tm1.2Aven>/Mir34a<tm1.2Aven>
- Slc44a2: Slc44a2<tm1.1Tec>/Slc44a2<tm1.1Tec> PMID:26463873
- Atp11c: Atp11c<Gt(RRM203)Byg>/Y
- Alk: Alk<tm1.1(ALK*F1174L)Heno>/Alk<tm1.1(ALK*F1174L)Heno> PMID:31218818
- Esrra: Esrra<tm1Dgen>/Esrra<tm1Dgen>
- Stap2: Stap2<tm1Ayos>/Stap2<tm1Ayos> PMID:12540842
- Rph3a: Rph3a<tm1Sud>/Rph3a<tm1Sud> PMID:10407024
- Tgfb1i1: Tgfb1i1<tm1a(KOMP)Wtsi>/Tgfb1i1<tm1a(KOMP)Wtsi> PMID:26172113
- Spata13: Spata13<tm1Taki>/Spata13<tm1Taki> PMID:19893577
- Mnx1: Mnx1<tm1Slp>/Mnx1<tm1Slp>
- Tspo: Tspo<tm1.1Maf>/Tspo<tm1.1Maf>
- Mirc3: Mirc3<tm1Tyj>/Mirc3<tm1Tyj> PMID:18329372
- Rnf7: Rnf7<tm1c(EUCOMM)Wtsi>/Rnf7<tm1c(EUCOMM)Wtsi> PMID:24210661
- E2f3: E2f3<tm3Lees>/E2f3<tm3Lees> PMID:18663357
- Lhx1os: Lhx1os<em1Shx>/Lhx1os<em1Shx> PMID:29420831
- Tnfrsf17: Tnfrsf17<tm1Msc>/Tnfrsf17<tm1Msc> PMID:11509691
- Spmip6: Spmip6<em1Osb>/Spmip6<em1Osb> PMID:27357688
- Kcnt1: Kcnt1<tm1.1Clin>/Kcnt1<tm1.1Clin>
- Hip1r: Hip1r<tm1Tsr>/Hip1r<tm1Tsr> PMID:15121852
- Epn1: Epn1<tm1Ocr>/Epn1<tm1Ocr> PMID:19666558
- Parvb: Parvb<tm1Ref>/Parvb<tm1Ref> PMID:18662549
- Ung (uracil DNA glycosylase): Ung<tm1Tld>/Ung<tm1Tld> PMID:10912000
- Kat2a: Kat2a<tm3.2Roth>/Kat2a<tm3.2Roth> PMID:18330926; Kat2a<tm1Roth>/Kat2a<tm3.2Roth> PMID:18330926
- Sphk2: Sphk2<tm1Rlp>/Sphk2<tm1Rlp> PMID:16314531
- Oca2: Oca2<p-61H>/Oca2<p-61H>; Oca2<p-78H>/Oca2<p-78H>; Oca2<p-92H>/Oca2<p>; 2 more
- Lamc1: Lamc1<tm1Strl>/Lamc1<tm1Strl> PMID:14638863
- Fbxo15: Fbxo15<tm1Yam>/Fbxo15<tm1Yam> PMID:12665572
- Frem3: Frem3<em1Osb>/Frem3<em1Osb> PMID:31554749
- Pepc: Pepc<m1Lws>/Pepc<m1Lws>; Pepc<m2Lws>/Pepc<m2Lws>; Pepc<m3Lws>/Pepc<m3Lws>; 2 more
- Fos: Fos<tm7Wag>/Fos<tm7Wag> PMID:14534245; Fos<tm1.1(cre/ERT2)Luo>/Fos<+> PMID:23764283; Fos<tm1.1Fawa>/Fos<tm1.1Fawa>
- Nck1 (non-catalytic region of tyrosine kinase adaptor protein 1): Nck1<tm1Paw>/Nck1<tm1Paw> PMID:12808099
- Htr2b (5-hydroxytryptamine (serotonin) receptor 2B): Htr2b<tm1Dgen>/Htr2b<+>
- Epn2: Epn2<tm1Ocr>/Epn2<tm1Ocr> PMID:19666558
- Rag2: Rag2<tm1Cgn>/Rag2<tm1Cgn> PMID:11602643; Rag2<tm2Fwa>/Rag2<tm2Fwa> PMID:10485655
- Nudc: Nudc<tm1a(KOMP)Mbp>/Nudc<tm1a(KOMP)Mbp> PMID:38441532
- Kcnab2: Kcnab2<tm2Mes>/Kcnab2<tm2Mes> PMID:11825900
- Septin3: Septin3<Gt(2-86)Stmn>/Septin3<Gt(2-86)Stmn> PMID:10446280
- Has1: Has1<tm1Nita>/Has1<tm1Nita> PMID:20823158
- Rab27b: Rab27b<tm1Tiz>/Rab27b<tm1Tiz> PMID:17761531
- Hs3st2: Hs3st2<tm1.1Fawa>/Hs3st2<tm1.1Fawa> PMID:18839409
- Fgfrl1 (fibroblast growth factor receptor-like 1): Fgfrl1<tm1Ptew>/Fgfrl1<+> PMID:19383940; Fgfrl1<tm1True>/Fgfrl1<tm2.1True> PMID:25126760
- Mafa: Mafa<tm1.1Eyc>/Mafa<tm1.1Eyc> PMID:20213756
- Pikfyve: Pikfyve<tm1.1Ashi>/Pikfyve<tm1.1Ashi> PMID:23673157
- Atxn10: Atxn10<Gt(OST237477)Lex>/Atxn10<+> PMID:16924013
- Vcpkmt: Vcpkmt<tm1.1Klng>/Vcpkmt<tm1.1Klng> PMID:26544960
- Spata25: Spata25<tm1b(EUCOMM)Hmgu>/Spata25<tm1b(EUCOMM)Hmgu> PMID:27357688
- Etnk2: Etnk2<tm1Sinc>/Etnk2<tm1Sinc> PMID:18755794
- Foxa3: Foxa3<tm1Khk>/Foxa3<tm1Khk> PMID:9632808
- Ubl4a: Ubl4a<tm1Xya>/Ubl4a<tm1Xya> PMID:22139977; Ubl4a<tm1Xya>/Y PMID:22139977; Ubl4a<tm1.1Xya>/Ubl4a<tm1.1Xya> PMID:22139977; 1 more
- Sema5a: Sema5a<tm1Dgen>/Sema5a<tm1Dgen>
- Cebpa: Cebpa<tm1Dgt>/Cebpa<tm1Dgt> PMID:15589173; Cebpa<tm1Btp>/Cebpa<tm1Btp> PMID:16428455; Cebpa<tm1Nerl>/Cebpa<tm1Nerl> PMID:11672531
- Mvp: Mvp<tm1Wie>/Mvp<tm1Wie> PMID:12499273
- Akap12: Akap12<Gt(ble-lacZ)15Brr>/Akap12<Gt(ble-lacZ)15Brr> PMID:11429284
- Cfap299: Cfap299<tm1b(EUCOMM)Wtsi>/Cfap299<tm1b(EUCOMM)Wtsi> PMID:27357688
- Tbx20: Tbx20<tm1.2Rph>/Tbx20<tm1.2Rph>
- Gphn: Gphn<tm1Trill>/Gphn<tm1Trill> PMID:21209184
- Fzd1: Fzd1<tm1Dgen>/Fzd1<tm1Dgen>
- Grik1: Grik1<tm3Sfh>/Grik1<tm3Sfh> PMID:10516295
- Arf5: Arf5<tm1.1Tsdk>/Arf5<tm1.1Tsdk> PMID:31201232
- Arhgdig: Arhgdig<tm1Caw>/Arhgdig<tm1Caw> PMID:16054116
- Acaa1b: Acaa1b<tm1Vnf>/Acaa1b<tm1Vnf> PMID:15589695
- Otx2: Otx2<tm7(OTX1)Asim>/Otx2<tm7(OTX1)Asim> PMID:12915318; Otx2<tm4.1Sia>/Otx2<tm4.1Sia> PMID:11820816; Otx2<tm4.2Sia>/Otx2<+> PMID:11820816; 2 more
- Dtnb: Dtnb<tm1Ked>/Dtnb<tm1Ked> PMID:11585924; Dtnb<Gt(OST109050)Lex>/Dtnb<Gt(OST109050)Lex> PMID:16540561
- Cxcr5: Cxcr5<tm1.1Namt>/Cxcr5<tm1.1Namt> PMID:28275192
- Diablo: Diablo<tm1Mak>/Diablo<tm1Mak> PMID:11971981
- Mefv: Mefv<tm5.1(MEFV)Chae>/Mefv<+> PMID:21600797; Mefv<tm6Chae>/Mefv<tm6Chae> PMID:21600797; Mefv<tm5.1(MEFV)Chae>/Mefv<tm6Chae> PMID:21600797
- Cbln4: Cbln4<tm1Jim>/Cbln4<tm1Jim> PMID:22220752
- Nrxn1: Nrxn1<tm2Sud>/Nrxn1<tm2Sud>; Nrxn1<tm3Sud>/Nrxn1<tm3Sud>; Nrxn1<tm5Sud>/Nrxn1<tm5Sud>
- Srf: Srf<tm2Nor>/Srf<tm2Nor> PMID:11857797; Srf<tm1Zli>/Srf<tm1Zli> PMID:15169892; Srf<tm1.1Wtp>/Srf<tm1.1Wtp>
- Grin3a: Grin3a<tm1Lex>/Grin3a<tm1Lex>
- Tpm1: Tpm1<tm1Dfw>/Tpm1<+> PMID:9440710
- Kmt2a: Kmt2a<tm1.1(Sh3gl1)Lcc>/Kmt2a<+> PMID:24122813; Kmt2a<tm3Mlc>/Kmt2a<tm3Mlc> PMID:24040009
- Gnrhr: Gnrhr<tm1.1(cre)Uboe>/? PMID:18325995
- Bdkrb1: Bdkrb1<tm1Dgen>/Bdkrb1<tm1Dgen>; Bdkrb1<tm1(BDKRB1)Jfh>/Bdkrb1<tm1(BDKRB1)Jfh> PMID:16497152
- Cyp26c1: Cyp26c1<tm1.1Keya>/Cyp26c1<tm1.1Keya> PMID:17067568
- Kif2b: Kif2b<em1Osb>/Kif2b<em1Osb> PMID:27357688
- Gba1: Gba1<tm1.1Mjff>/Gba1<+>
- Pof1b: Pof1b<tm1Toni>/Pof1b<tm1Toni>
- Nanos1: Nanos1<tm1Ysa>/Nanos1<tm1Ysa> PMID:12834871
- Insrr (insulin receptor-related receptor): Insrr<tm1Dac>/Insrr<tm1Dac> PMID:11463843
- t: t<h7m>/t<h7m> PMID:8690273
- Pde5a: Pde5a<em1Laj>/Pde5a<em1Laj> PMID:29341896
- Pate4: Pate4<tm1(KOMP)Mbp>/Pate4<tm1(KOMP)Mbp> PMID:26731031
- Macroh2a2: Macroh2a2<tm1.1Peh>/Macroh2a2<tm1.1Peh> PMID:25312643
- Cyp26a1: Cyp26a1<tm1Hmd>/Cyp26a1<tm1Hmd> PMID:11157777
- Kpnb1: Kpnb1<Gt(Kpnb1)2Arak>/Kpnb1<Gt(Kpnb1)2Arak> PMID:16414015
- Fkbp5: Fkbp5<Gt(RRC236)Byg>/Fkbp5<Gt(RRC236)Byg> PMID:17142810
- Stat5b: Stat5b<tm1Mam>/Stat5b<tm1Mam> PMID:15340066; Stat5b<tm2.1Wjl>/Stat5b<tm2.1Wjl> PMID:22520852
- Kcnq1ot1 (KCNQ1 overlapping transcript 1): Kcnq1ot1<tm1.1Ckan>/Kcnq1ot1<tm1.1Ckan> PMID:20573698
- Syap1: Syap1<Gt(AF0128)Wtsi>/Y; Syap1<tm1a(EUCOMM)Hmgu>/Syap1<tm1a(EUCOMM)Hmgu> PMID:27344443; Syap1<tm1a(EUCOMM)Hmgu>/Y PMID:27344443
- Lamp1: Lamp1<tm1Psa>/Lamp1<tm1Psa> PMID:10212251
- Abr: Abr<tm1Jhg>/Abr<tm1Jhg> PMID:11684658
- Ercc6l: Ercc6l<tm1.1Ajlc>/Y PMID:30232008; Ercc6l<tm1.1Ajlc>/Ercc6l<+> PMID:30232008
- Smarcad1: Smarcad1<Gt(6LSN)6028Gos>/Smarcad1<Gt(6LSN)6028Gos> PMID:1283314
- Pctp: Pctp<tm1Bor>/Pctp<tm1Bor> PMID:10500206
- Ep300: Ep300<tm1.1Wtp>/Ep300<tm1.1Wtp>
- Dema1: 1700093K21Rik<tm1Osb>/1700093K21Rik<tm1Osb> PMID:27357688
- Smad7: Smad7<tm1Gkh>/Smad7<tm1Gkh> PMID:23903754
- Chm (CHM Rab escort protein): Chm<tm1.1Seab>/Y PMID:16410831
- Ankle1: Ankle1<tm1.1(KOMP)Wtsi>/Ankle1<tm1.1(KOMP)Wtsi> PMID:27010503
- Sdhd: Sdhd<tm1Jpb>/Sdhd<+> PMID:19956719
- Cebpb: Cebpb<tm3.1Acle>/Cebpb<tm3.1Acle> PMID:20047998
- Gpr6: Gpr6<tm1Dgen>/Gpr6<tm1Dgen>
- Irs3: Irs3<tm1Lhd>/Irs3<tm1Lhd> PMID:10364263
- Pantr1: Pantr1<tm1Vlcg>/Pantr1<tm1Vlcg> PMID:24381249
- Nr2c1: Nr2c1<tm1Chc>/Nr2c1<tm1Chc> PMID:12052874
- Fgr: Fgr<tm2Hev>/Fgr<tm2Hev> PMID:8125254
- Grb2: Grb2<tm1Paw>/Grb2<+> PMID:9865697
- Fgf3: Fgf3<tm1.2Sms>/Fgf3<tm1.2Sms> PMID:20171206
- Edn1: Edn1<tm1Ywa>/Edn1<tm1Ywa> PMID:20516397
- Mfsd2a: Mfsd2a<tm1c(KOMP)Wtsi>/Mfsd2a<tm1c(KOMP)Wtsi> PMID:27008858
- Tgfbr2: Tgfbr2<tm1.2Hlm>/Tgfbr2<tm1.2Hlm> PMID:11857781; Tgfbr2<tm1Karl>/Tgfbr2<tm1Karl> PMID:12091349
- Dpf2: Dpf2<tm1.2Grc>/Dpf2<tm1.2Grc>
- Brsk2: Brsk2<tm1Jrs>/Brsk2<tm1Jrs> PMID:15705853
- Hand2: Hand2<tm2.1Dsr>/Hand2<tm2.1Dsr> PMID:21185281
- Stc1: Stc1<tm1Rred>/Stc1<tm1Rred> PMID:16287871
- Pax9: Pax9<tm1.1Hpt>/Pax9<tm1.1Hpt> PMID:17610273
- 6030468B19Rik: 6030468B19Rik<tm1Lex>/6030468B19Rik<tm1Lex>
- Zfp521: Zfp521<tm1Nohk>/Zfp521<+> PMID:24676388
- H3f3a: H3f3a<tm1.1Mnn>/H3f3a<tm1.1Mnn> PMID:23315948
- Kremen2: Kremen2<tm1Cni>/Kremen2<tm1Cni> PMID:18505822
- Il6ra: Il6ra<tm1.1Drew>/Il6ra<tm1.1Drew> PMID:20483735
- Adam8: Adam8<tm1Bbl>/Adam8<tm1Bbl> PMID:15580619
- Gria1 (glutamate receptor, ionotropic, AMPA1 (alpha 1)): Gria1<tm6Rlh>/Gria1<tm6Rlh> PMID:18455244
- Camsap3: Camsap3<tm1a(EUCOMM)Wtsi>/Camsap3<tm1a(EUCOMM)Wtsi>
- Mtor (mechanistic target of rapamycin kinase): Mtor<tm1.1Koz>/Mtor<+> PMID:15485918
- Dnajb1: Dnajb1<tm1Kate>/Dnajb1<tm1Kate> PMID:17050614
- Msx1 (msh homeobox 1): Msx1<tm3.1Bero>/Msx1<tm3.1Bero> PMID:24715462
- Primpol: Primpol<Gt(OST296220)Lex>/Primpol<Gt(OST296220)Lex> PMID:24207056
- E2f6: E2f6<tm1Hgmr>/E2f6<tm1Hgmr> PMID:15936277
- Tmem259: Tmem259<tm1.1Itl>/Tmem259<tm1.1Itl>
- Dnah11: Dnah11<tm1.1Bknr>/Dnah11<tm1.1Bknr> PMID:12859898
- Timm23: Timm23<Gt(W023C08)Wrst>/Timm23<+> PMID:19111522
- Vmn2r81: Vmn2r81<tm2Mom>/Vmn2r81<tm2Mom> PMID:21112400
- Mmp16: Mmp16<tm1Dgen>/Mmp16<tm1Dgen>
- Arid1a: Arid1a<m2Mag>/Arid1a<m2Mag> PMID:23129809
- Igsf9: Igsf9<tm1Kln>/Igsf9<tm1Kln> PMID:18268009; Igsf9<tm2Kln>/Igsf9<tm2Kln> PMID:24647940
- Acsl4: Acsl4<tm1Tty>/Y PMID:11409893
- S100a4 (S100 calcium binding protein A4): S100a4<tm1Egn>/S100a4<tm1Egn> PMID:12810675
- Rffl: Rffl<tm1Cota>/Rffl<tm1Cota> PMID:19138581
- Redrum: Redrum<em1Jgkm>/Redrum<em1Jgkm> PMID:29237115
- Tgfbr1: Tgfbr1<tm1.1Vlcg>/Tgfbr1<tm1.1Vlcg> PMID:23918385
- Nos3 (nitric oxide synthase 3, endothelial cell): Nos3<tm1.1Taka>/Nos3<tm1.1Taka> PMID:22467476
- Gstt2: Gstt2<Gt(OST236003)Lex>/Gstt2<Gt(OST236003)Lex>
- Spi1: Spi1<tm1Nutt>/Spi1<tm1Nutt> PMID:15657291; Spi1<tm1.2Dgt>/Spi1<tm1.2Dgt>
- Acsm3: Acsm3<tm1Njs>/Acsm3<tm1Njs> PMID:12707288
- Gad2: Gad2<tm1(cre/ERT2)Zjh>/Gad2<+>; Gad2<tm2(cre)Zjh>/Gad2<tm2(cre)Zjh>; Gad2<tm1.1Ksvo>/Gad2<tm1.1Ksvo>
- Myoc: Myoc<tm1Rjo>/Myoc<tm1Rjo> PMID:11604506; Myoc<tm1.1Rjo>/Myoc<tm1.1Rjo> PMID:11604506
- Ttll3: Ttll3<tm1a(EUCOMM)Wtsi>/Ttll3<tm1a(EUCOMM)Wtsi> PMID:24652767
- H2aj: H2aj<em1Cmnn>/H2aj<em1Cmnn> PMID:33795696
- Tmem247: Tmem247<em1Osb>/Tmem247<em1Osb> PMID:27357688
- Nbl1: Nbl1<tm1Rmh>/Nbl1<tm1Rmh> PMID:11134349; Nbl1<tm2Rmh>/Nbl1<tm2Rmh> PMID:11134349
- Omp: Omp<tm1.1(COP4*/EYFP)Tboz>/Omp<tm1.1(COP4*/EYFP)Tboz>
- Dbh: Dbh<tm1(flpo)Pjen>/Dbh<+> PMID:23852112
- Mitf: Mitf<tm3.1Arnh>/Mitf<tm3.1Arnh> PMID:22792072
- Pirnac1: Pirnac1<em1Arte>/Pirnac1<em1Arte> PMID:26166577
- Cyp1a1: Cyp1a1<tm1.1Dwn>/Cyp1a1<tm1.1Dwn> PMID:10623596; Cyp1a1<tm2025.1(CYP1A1)Arte>/Cyp1a1<tm2025.1(CYP1A1)Arte> PMID:31147315
- Hmgn5 (high-mobility group nucleosome binding domain 5): Hmgn5<tm1.1Mbus>/Hmgn5<tm1.1Mbus>; Hmgn5<tm1.1Mbus>/Y
- Lrp1: Lrp1<tm4Ajmr>/Lrp1<tm4Ajmr> PMID:16382151; Lrp1<tm1Ajmr>/Lrp1<tm1Ajmr> PMID:16382151; Lrp1<tm6Ajmr>/Lrp1<tm6Ajmr> PMID:19856143
- Cpt2: Cpt2<tm1b(KOMP)Wtsi>/Cpt2<tm1b(KOMP)Wtsi>
- Cited2: Cited2<tm1Dunw>/Cited2<tm1Dunw> PMID:17133411; Cited2<tm1.1Dunw>/Cited2<tm1.1Dunw> PMID:17133411; Cited2<tm3.1Bha>/Cited2<tm3.1Bha> PMID:23082118; 7 more
- Ntrk2: Ntrk2<tm2Kln>/Ntrk2<tm2Kln> PMID:10571233; Ntrk2<tm1Ddg>/Ntrk2<tm1Ddg> PMID:15820690
- Socs5: Socs5<tm1Wsa>/Socs5<tm1Wsa> PMID:15199163
- Pck1 (phosphoenolpyruvate carboxykinase 1, cytosolic): Pck1<tm1.1Mgn>/Pck1<tm1.1Mgn> PMID:10938127
- Ncstn: Ncstn<tm1Sud>/Ncstn<tm1Sud> PMID:19494151
- Marchf11: Marchf11<em1Osb>/Marchf11<em1Osb> PMID:27357688
- Ncam2: Ncam2<Gt(OST370191)Lex>/Ncam2<Gt(OST370191)Lex>
- Itih4: Itih4<tm1Mish>/Itih4<tm1Mish> PMID:18263735
- Pds5b: Pds5b<Tg(Wap-ERBB2)229Wzw>/0 PMID:14634087
- BC004004: BC004004<Gt(OST273008)Lex>/BC004004<Gt(OST273008)Lex>
- Tes: Tes<Gt(RRH061)Byg>/Tes<Gt(RRH061)Byg> PMID:17937400
- Scnn1g: Scnn1g<tm1.1Hum>/Scnn1g<tm1.1Hum> PMID:19036848
- Axin1: Axin1<tm1(Axin2)Cos>/Axin1<tm1(Axin2)Cos> PMID:15899843; Axin1<tm2Cos>/Axin1<tm2Cos> PMID:15899843; Axin1<Fu-Tg1>/Axin1<tm1(Axin2)Cos> PMID:15899843; 2 more
- Mir9-2hg (Mir9-2 host gene): Mir9-2hg<tm1Cpp>/Mir9-2hg<tm1Cpp> PMID:25209608
- Dag1 (dystroglycan 1): Dag1<tm1.1Swin>/Dag1<tm1.1Swin> PMID:22810924; Dag1<tm5Kcam>/Dag1<tm5Kcam>
- Thy1: Thy1<tm1Kak>/Thy1<tm1Kak> PMID:12031407
- Sat1: Sat1<tm1Alh>/Sat1<tm1Alh> PMID:15958588
- Sncb: Sncb<tm1.1Sud>/Sncb<tm1.1Sud> PMID:15465911
- Bambi: Bambi<tm1Jian>/Bambi<tm1Jian> PMID:17661381
- Adgre5: Adgre5<tm1Dgen>/Adgre5<tm1Dgen>
- Naca: Naca<tm2Star>/Naca<+> PMID:24440290
- Slc25a34: Slc25a34<em2Duna>/Slc25a34<em2Duna> PMID:35718058
- Pax5: Pax5<tm3Mbu>/Pax5<tm3Mbu> PMID:11420047
- Sufu (SUFU negative regulator of hedgehog signaling): Sufu<tm1Aeb>/Sufu<+> PMID:16155214
- Trim28: Trim28<tm1Ipc>/Trim28<+> PMID:10851139
- Smad4 (SMAD family member 4): Smad4<tm1Cxd>/Smad4<+> PMID:9520423; Smad4<m1Mag>/Smad4<tm1Cxd> PMID:12432092; Smad4<m2Mag>/Smad4<tm1Cxd> PMID:12432092; 7 more
- Helz: Helz<Gt1Whk>/Helz<Gt1Whk> PMID:10471385
- Heph (hephaestin): Heph<sla>/Heph<+>
- Ifi202b: Ifi202a<tm1Leng>/Ifi202a<tm1Leng> PMID:10493828
- Pax8: Pax8<tm1Rdl>/Pax8<+> PMID:25127920
- Tbx1: Tbx1<tm3Bld>/Tbx1<tm3Bld> PMID:15175244; Tbx1<m1Jlk>/Tbx1<+> PMID:19247433; Tbx1<tm7.1Bld>/Tbx1<tm7.1Bld> PMID:21107579; 1 more
- Sox11: Sox11<tm1.1Vlf>/Sox11<tm1.1Vlf> PMID:20596238; Sox11<tm1.1Llei>/Sox11<tm1.1Llei> PMID:23483698
- Epha4: Epha4<tm4Kln>/Epha4<tm4Kln> PMID:11182082; Epha4<tm1.1Bzh>/Epha4<tm1.1Bzh> PMID:20014422
- Prrx2: Prrx2<tm1Mjk>/Prrx2<tm1Mjk> PMID:10664157; Prrx2<tm1Hubr>/Prrx2<tm1Hubr> PMID:9729491
- Osr2: Osr2<tm2(cre)Jian>/Osr2<+> PMID:17941042; Osr2<tm1Pzg>/Osr2<+>
- Nos1: Nos1<tm1.1(cre/ERT2)Zjh>/Nos1<+>; Nos1<tm1(cre)Mgmj>/Nos1<+>
- Errfi1: Errfi1<tm1Jwj>/Errfi1<tm1Jwj> PMID:17987665
- Cst9: Cst9<tm1Aw>/Cst9<tm1Aw> PMID:15923608; Cst9<tm1Nnkj>/Cst9<tm1Nnkj> PMID:16427609
- Uba7: Uba7<tm1Dez>/Uba7<tm1Dez> PMID:16382139
- Eya1 (EYA transcriptional coactivator and phosphatase 1): Eya1<tm1Px>/Eya1<+> PMID:18678597
- Fgf9: Fgf9<tm1.1Fwan>/Fgf9<tm1.1Fwan> PMID:16496342
- Dazap2: Dazap2<Gt(pGTV1)6-12Sms>/Dazap2<Gt(pGTV1)6-12Sms> PMID:10373015
- Mycn: Mycn<tm1.1Nagy>/Mycn<tm1.1Nagy> PMID:9635194
- Srsf3: Srsf3<tm1Pjln>/Srsf3<tm1Pjln> PMID:10469594
- Crh: Crh<tm1(cre)Zjh>/Crh<tm1(cre)Zjh>
- Luzp2 (leucine zipper protein 2): Luzp2<tm1Dkj>/Luzp2<tm1Dkj> PMID:12856284
- Cer1: Cer1<tm1.1Rph>/Cer1<tm1.1Rph> PMID:10748464; Cer1<tm1Belo>/Cer1<tm1Belo> PMID:10748465; Cer1<tm1Belo>/Cer1<tm1Belo> PMID:11330864; 1 more
- 4930522H14Rik: 4930522H14Rik<em1Osb>/4930522H14Rik<em1Osb> PMID:27357688
- Rela: Rela<tm2.1Mpa>/Rela<tm2.1Mpa> PMID:19263497; Rela<tm1Ukl>/Rela<tm1Ukl>
- Mecom (MDS1 and EVI1 complex locus): Mecom<tm2Miku>/Mecom<+> PMID:22084405
- Tbx3: Tbx3<tm1.1(cre)Vmc>/Tbx3<+> PMID:19769959
- Fam181b: Fam181b<tm1.2Lswr>/Fam181b<tm1.2Lswr> PMID:26407640
- Aldh1a2: Aldh1a2<tm1Soc>/Aldh1a2<tm2Soc> PMID:16781703
- 1700012B09Rik: 1700012B09Rik<tm1.1Gos>/1700012B09Rik<tm1.1Gos> PMID:28666954
- Gcnt3: Gcnt3<tm1Jxm>/Gcnt3<tm1Jxm>
- Cd19: Cd19<tm1.1Oao>/Cd19<+> PMID:22589392
- Cd300lg: Cd300lg<tm1Lex>/Cd300lg<tm1Lex>
- Acvrl1: Acvrl1<tm1Dyl>/Acvrl1<+> PMID:11062473; Acvrl1<tm1Spo>/Acvrl1<tm2Spo> PMID:17911384; Acvrl1<tm2.1Spo>/Acvrl1<tm2.1Spo> PMID:17911384
- Tfcp2: Tfcp2<tm1Jmc>/Tfcp2<tm1Jmc> PMID:10995745
- Map3k13: Map3k13<tm1b(KOMP)Wtsi>/Map3k13<tm1b(KOMP)Wtsi> PMID:27511108
- Myh9: Myh9<Gt(RRE342)Byg>/Myh9<+> PMID:16630581; Myh9<tm1(mCherry/MYH9)Rsad>/Myh9<tm1(mCherry/MYH9)Rsad> PMID:20679233
- Npy4r: Npy4r<tm1Hhz>/Npy4r<tm1Hhz> PMID:19121371
- Foxc1: Foxc1<tm1Tsku>/Foxc1<tm1Tsku> PMID:22522965
- Celf6: Celf6<tm1.1Jdd>/Celf6<tm1.1Jdd> PMID:23407934
- Kat2b: Kat2b<tm1Nkt>/Kat2b<tm1Nkt> PMID:11027331; Kat2b<tm1Roth>/Kat2b<tm1Roth> PMID:11017084
- Lyzl6: Lyzl6<tm1.1Osb>/Lyzl6<tm1.1Osb> PMID:27357688
- Magt1: Magt1<Gt(OST199678)Lex>/Magt1<Gt(OST199678)Lex> PMID:20562862; Magt1<Gt(OST199678)Lex>/Y PMID:20562862
- Smdt1: Smdt1<em1Fink>/Smdt1<em1Fink> PMID:27477272
- Pierce1: Pierce1<tm2b(EUCOMM)Wtsi>/Pierce1<tm2b(EUCOMM)Wtsi>
- Adam10: Adam10<tm2Psa>/Adam10<tm2Psa> PMID:20371803; Adam10<tm1.1Khr>/Adam10<tm1.1Khr> PMID:22042698
- Inhbc: Inhbe/Inhbc<tm1Sjl>/Inhbe/Inhbc<tm1Sjl> PMID:20810712
- Mapk12: Mapk12<tm1Cnd>/Mapk12<tm1Cnd> PMID:15729360
- Plxnd1 (plexin D1): Plxnd1<tm1.1Vlcg>/Plxnd1<tm1.1Vlcg> PMID:23918385
- Cyfip2: Cyfip2<tm1a(EUCOMM)Wtsi>/Cyfip2<tm1a(EUCOMM)Wtsi>
- Lmo1: Lmo1<tm1Thr>/Lmo1<tm1Thr> PMID:14966285; Lmo1<tm2Thr>/Lmo1<tm2Thr> PMID:14966285
- Csde1: Csde1<tm1Fda>/Csde1<+> PMID:9450542
- Etv2: Etv2<tm2.1Dlim>/Etv2<tm2.1Dlim> PMID:21425416
- Taf9b: Taf9b<Gt(TEA124)Byg>/Y
- Snx9: Snx9<em1.1Smoc>/Snx9<em1.1Smoc> PMID:27655699
- Prpf19: Prpf19<tm1Glri>/Prpf19<+> PMID:17283042
- Copb2: Copb2<em2Rstot>/Copb2<em2Rstot> PMID:29036432
- S100a1: S100a1<Gt(OST24588)Lex>/S100a1<Gt(OST24588)Lex>
- Myot: Myot<tm1.1Moza>/Myot<tm1.1Moza> PMID:17074808
- Trp53: Trp53<tm2Holl>/Trp53<tm2Holl> PMID:17998932; Trp53<tm1Holl>/Trp53<tm2Holl> PMID:17998932; Trp53<tm1Brn>/Trp53<tm1Brn> PMID:11694875; 2 more
- Cacna1a: Cacna1a<tm2.1Maag>/Cacna1a<tm2.1Maag> PMID:17146767; Cacna1a<tm1.1Sher>/Cacna1a<tm1.1Sher> PMID:21411672; Cacna1a<tm1.1Kewa>/Cacna1a<tm1.1Kewa> PMID:23054835
- Tgif1: Tgif1<tm1.1Caw>/Tgif1<tm1.1Caw> PMID:15831469; Tgif1<tm1Jxd>/Tgif1<tm1Jxd> PMID:16284942; Tgif1<tm1Caw>/Tgif1<tm1Caw> PMID:15831469
- Pkdcc: Pkdcc<tm1Hssk>/Pkdcc<+> PMID:19097194
- Apaf1: Apaf1<tm1Hez>/Apaf1<tm1Hez>
- Stmn1: Stmn1<tm1Wed>/Stmn1<tm1Wed> PMID:8662897
- Top2b: Top2b<tm2Jcw>/Top2b<tm2Jcw> PMID:12773624
- Sema3b: Sema3b<tm1.2Brd>/Sema3b<tm1.2Brd> PMID:15789413; Sema3b<tm1.1Brd>/Sema3b<tm1.1Brd> PMID:15789413
- Mir10a: Mir10a<tm1.1Ahl>/Mir10a<tm1.1Ahl> PMID:24204315
- Fblim1: Fblim1<tm1.2Ref>/Fblim1<tm1.2Ref> PMID:21224394
- Ascl2: Ascl2<tm2Nagy>/Ascl2<tm2Nagy> PMID:19684026
- Rgs4 (regulator of G-protein signaling 4): Rgs4<tm1.1Jlr>/Rgs4<tm1.1Jlr> PMID:19638972
- Trim33: Trim33<tm1Vk>/Trim33<tm1Vk> PMID:18543301
- Ablim1: Ablim1<tm1Tili>/Ablim1<tm1Tili> PMID:12849746
- Hs6st2: Hs6st2<tm1Lex>/Hs6st2<tm1Lex>; Hs6st2<tm1Lex>/Y
- Anks1: Anks1<Gt(CF0537)Wtsi>/Anks1<Gt(CF0537)Wtsi> PMID:20100865
- Kdm4b: Kdm4b<tm1.1Okad>/Kdm4b<tm1.1Okad> PMID:21445275; Kdm4b<tm1.2Okad>/Kdm4b<tm1.2Okad> PMID:21445275
- Stat3: Stat3<tm1Dnl>/Stat3<tm1Dnl> PMID:14673173
- Ryr2: Ryr2<tm1Hta>/Ryr2<tm1Hta> PMID:9628868
- Nkx2-2: Nkx2-2<tm4.1(cre/EGFP)Suss>/Nkx2-2<+> PMID:23996959
- Gje1: Gje1<tm1b(EUCOMM)Hmgu>/Gje1<tm1b(EUCOMM)Hmgu> PMID:27038752
- Capn11: Capn11<tm1Osb>/Capn11<tm1Osb> PMID:27357688
- Ptch2 (patched 2): Ptch2<tm1Pmc>/Ptch2<tm1Pmc> PMID:16849540
- Agrn: Agrn<tm2Jrs>/Agrn<tm2Jrs> PMID:10402191
- Ldlr: Ldlr<tm2(AFP)Alb>/Ldlr<tm2(AFP)Alb> PMID:12471052
- Psg23: Psg23<ltr>/Psg23<ltr> PMID:14697515
- Rab1a: Rab1a<Gt(XB498)Byg>/Rab1a<+> PMID:35137917
- Hnf4a: Hnf4a<tm1Sad>/Hnf4a<tm1Sad> PMID:11857799; Hnf4a<tm1(cre)Sdv>/Hnf4a<+> PMID:15282747; Hnf4a<tm1Mwei>/Hnf4a<tm1Mwei> PMID:16498401
- Galnt13: Galnt13<tm1Jxm>/Galnt13<tm1Jxm>
- Slc35h1: Slc35c2<tm1.1Pst>/Slc35c2<tm1.1Pst> PMID:38270391
- Ms4a13: Ms4a13<em1Osb>/Ms4a13<em1Osb> PMID:27357688
- Rab26os: Rab26os<em1Shx>/Rab26os<em1Shx> PMID:29420831
- Inhbe: Inhbe<tm2Zuk>/Inhbe<tm2Zuk> PMID:10913194; Inhbe/Inhbc<tm1Sjl>/Inhbe/Inhbc<tm1Sjl> PMID:20810712
- Rnf213: Rnf213<tm1.1Mfuji>/Rnf213<tm1.1Mfuji> PMID:26315378
- Dmpk: Dmpk<tm2Bew>/Dmpk<tm2Bew> PMID:11809728; Dmpk<tm2Bew>/Dmpk<+> PMID:11809728
- Scpep1: Scpep1<Gt(RST426)Byg>/Scpep1<Gt(RST426)Byg> PMID:19187242
- Ifng: Ifng<tm1(Thy1)Weav>/? PMID:18322463; Ifng<tm3.1Lky>/Ifng<tm3.1Lky>
- Brsk1: Brsk1<tm1Jrs>/Brsk1<tm1Jrs> PMID:15705853
- Klk1b5: Klk1b5<em1Winu>/Klk1b5<em1Winu> PMID:30957940
- Tmsb4x: Tmsb4x<tm1Chen>/Tmsb4x<tm1Chen> PMID:22158707; Tmsb4x<tm1.1Chen>/Tmsb4x<tm1.1Chen> PMID:22158707; Tmsb4x<tm1.1Chen>/Y PMID:22158707
- Nmur1: Nmur1<tm1Sjab>/Nmur1<tm1Sjab> PMID:19070594
- Gsk3b: Gsk3b<tm1Dgen>/Gsk3b<+>
- Myo10: Myo10<tm1c(KOMP)Wtsi>/Myo10<tm1c(KOMP)Wtsi> PMID:29229982
- Sirt1: Sirt1<tm1Ygu>/Sirt1<tm1Ygu> PMID:17201918; Sirt1<tm1.1Vlcg>/Sirt1<tm1.1Vlcg> PMID:23918385
- Nkrf: Nkrf<tm1.1Hjh>/Nkrf<tm1.1Hjh> PMID:16354699; Nkrf<tm1.1Hjh>/Y PMID:16354699
- Aph1b: Aph1b<tm1Bdes>/Aph1b<tm1Bdes> PMID:15665098
- Poln: Poln<tm1.2Rwd>/Poln<tm1.2Rwd> PMID:28570559
- Sphk1: Sphk1<tm1Rlp>/Sphk1<tm1Rlp> PMID:15459201
- Mir18: Mir18<tm1.1Aven>/Mir18<tm1.1Aven> PMID:26029871
- Carmil1: Carmil1<tm1a(KOMP)Wtsi>/Carmil1<tm1a(KOMP)Wtsi> PMID:24652767
- Tac1: Tac1<tm1.1(cre)Hze>/Tac1<+>
- Neu3: Neu3<tm1Yamk>/Neu3<tm1Yamk> PMID:22815940
- Zfp830: Zfp830<tm1Cota>/Zfp830<tm2.1Cota> PMID:21191184
- Twf2 (twinfilin actin binding protein 2): Twf2<tm1Pla>/Twf2<tm1Pla> PMID:21876732
- Xist: Xist<tm4.1Nbd>/Xist<+> PMID:12900551; Xist<tm1Jae>/Xist<tm2Jae> PMID:10431231; Xist<tm1Jae>/Xist<tm2.1Jae> PMID:10431231; 2 more
- Rps18: Rps18<GT(RNA1)Whk>/Rps18<GT(RNA1)Whk> PMID:9784405
- Paxip1: Paxip1<tm2Gdr>/Paxip1<tm2Gdr> PMID:17925232
- Pde3a: Pde3a<tm1Dgen>/Pde3a<tm1Dgen>
- Ahnak: Ahnak<tm1Tak>/Ahnak<tm1Tak> PMID:15373775
- Gsx2: Gsx2<tm2.1Kc>/Gsx2<tm2.1Kc> PMID:19709628
- Serpinb6a: Serpinb6a<tm1.1Pib>/Serpinb6a<tm1.1Pib> PMID:15082799
- Kdm6a (lysine (K)-specific demethylase 6A): Kdm6a<tm1.1Kaig>/Kdm6a<tm1.1Kaig> PMID:22949634; Kdm6a<tm1.1Kaig>/Y PMID:22949634; Kdm6a<tm1c(EUCOMM)Jae>/Kdm6a<tm1c(EUCOMM)Jae> PMID:22826230
- Elmo2: Elmo2<tm1.1Jfco>/Elmo2<tm1.1Jfco> PMID:36400788
- Mtmr1 (myotubularin related protein 1): Mtmr1<tm1Dgen>/Mtmr1<tm1Dgen>; Mtmr1<tm1Dgen>/Y
- Arhgap28 (Rho GTPase activating protein 28): Arhgap28<tm2a(KOMP)Wtsi>/Arhgap28<tm2a(KOMP)Wtsi> PMID:25211221; Arhgap28<tm2b(KOMP)Wtsi>/Arhgap28<tm2b(KOMP)Wtsi> PMID:25211221
- Ufd1: Ufd1<tm1Bld>/Ufd1<+> PMID:10517636
- Dtx1: Dtx1<tm1Crey>/Dtx1<tm1Crey> PMID:15684394
- Nfe2l3: Nfe2l3<tm1Vbl>/Nfe2l3<tm1Vbl> PMID:15060151
- Igkj1: Igkj1<tm1Mss>/Igkj1<tm1Mss> PMID:15242641
- Mpzl1 (myelin protein zero-like 1): Mpzl1<Gt(OST332232)Lex>/Mpzl1<Gt(OST332232)Lex>
- Aldh1a1: Aldh1a1<tm1.1Ngb>/Aldh1a1<tm1.1Ngb> PMID:16207763; Aldh1a1<tm1Nbg>/Aldh1a1<tm1Nbg> PMID:16207763
- Mmp17: Mmp17<tm1Dgen>/Mmp17<tm1Dgen>
- Mmp15: Mmp15<tm1Kohl>/Mmp15<tm1Kohl> PMID:20858856
- Camk4: Camk4<tm2Arm>/Camk4<tm2Arm> PMID:11486043
- Cmip: Cmip<tm1a(EUCOMM)Wtsi>/Cmip<tm1a(EUCOMM)Wtsi>
- Grk2: Grk2<tm1Gwd>/Grk2<tm1Gwd> PMID:17008600
- Nnat: Nnat<tm1Lex>/Nnat<tm1Lex>
- Pkhd1: Pkhd1<tm1Ggg>/Pkhd1<tm1Ggg> PMID:17575307; Pkhd1<tm2.1Cjwa>/Pkhd1<tm2.1Cjwa> PMID:22021705

Phenotype: no abnormal phenotype detected
normal viability, fertility, appearance and behavior; reported phenotype is indistinguishable from controls
Identifier: MP:0002169
Synonyms: no phenotype: no defect detected; wild type; wild-type
Parent terms: is a normal phenotype
